Organism: Caenorhabditis elegans
Source: Gene Ontology annotations
Aspect: biological process
Evidence codes: IBA biological aspect of ancestor; IDA direct assay; IEA electronic annotation; IGI genetic interaction; IMP mutant phenotype; ISS sequence or structural similarity; NAS non-traceable author statement

Genes annotated directly (24):
- apc-11 (Anaphase-promoting complex subunit 11): involved in, IDA PMID:15466891; IBA
- csn-3 (COP9 signalosome complex subunit 3): involved in, IDA PMID:12781129; IBA
- cul-1 (Cullin-1): involved in, NAS PMID:15208641; IEA
- etc-1 (E3 ubiquitin-protein ligase etc-1): involved in, IDA PMID:23578927; IBA
- fsn-1 (F-box/SPRY domain-containing protein 1): involved in, NAS PMID:15208641; IDA (has input egl-3) PMID:23665919
- kel-8 (BACK domain-containing protein;BTB domain-containing protein;Kelch-like protein 8): involved in, IDA PMID:16394099
- lep-2 (E3 ubiquitin-protein ligase makorin): involved in, NAS PMID:30956008
- let-70 (Ubiquitin-conjugating enzyme E2 2): involved in, IDA PMID:15466891; IBA; IEA
- lin-23 (F-box domain-containing protein;F-box/WD repeat-containing protein lin-23): involved in, IMP (part of negative regulation of signaling receptor activity; has input glr-1) PMID:15820693; IDA (has input cdc-25.2; has input cdc-25.1) PMID:27871172; IMP (has input cdc-25.2) PMID:27871172
- lin-28 (Protein lin-28): involved in, NAS PMID:30956008
- math-33 (Ubiquitin carboxyl-terminal hydrolase 7): involved in, IMP (has input rnt-1; occurs in intestine) PMID:22308034
- pdr-1 (E3 ubiquitin-protein ligase parkin;RBR-type E3 ubiquitin transferase;Ubiquitin-like domain-containing protein): involved in, IMP PMID:24625979; IBA
- rle-1 (Regulation of longevity by E3 ubiquitin-protein ligase): involved in, IDA PMID:17276341; IBA
- rnf-5 (E3 ubiquitin ligase rnf-5;RING finger protein 5;RING-type E3 ubiquitin transferase): involved in, IDA PMID:20385102; IEA; IBA
- rpm-1 (E3 ubiquitin-protein ligase rpm-1): involved in, NAS PMID:15208641
- rpn-10 (26S proteasome non-ATPase regulatory subunit 4): involved in, IGI with ufd-2 PMID:17050737; IMP PMID:17050737
- rpn-6.1 (putative 26S proteasome regulatory subunit rpn-6.1): involved in, IDA PMID:22922647; IBA
- rpt-1 (26S proteasome regulatory subunit 7): involved in, ISS
- skr-1 (Skp1-related protein): involved in, NAS PMID:15208641; IEA
- ubc-18 (Ubiquitin-conjugating enzyme E2 ubc-18): involved in, IDA PMID:23578927; IBA
- ubq-1 (Ubiquitin-related): involved in, IMP (has input rnt-1; occurs in intestine) PMID:22308034
- unc-11 (Phosphatidylinositol-binding clathrin assembly protein unc-11): involved in, IMP (has input glr-1) PMID:12123612
- Y105E8A.14 (E3 ubiquitin-protein ligase): involved in, IBA; IEA
- zif-1 (Zinc finger-interacting factor 1): involved in, IMP PMID:12894212

Genes annotated directly: involved in, IEA (57):
- siah-1 (E3 ubiquitin-protein ligase siah-1)
- pas-1 (Proteasome subunit alpha type-6)
- usp-3 (Ubiquitin carboxyl-terminal hydrolase)
- skr-17 (Skp1-related protein)
- npl-4.2 (Nuclear protein localization protein 4 homolog 2)
- ubh-2 (Ubiquitin carboxyl-terminal hydrolase)
- C16D2.1 (Skp1-related protein)
- skr-4 (Skp1-related protein)
- cyld-1 (ubiquitinyl hydrolase 1)
- T05H10.1 (Ubiquitin carboxyl-terminal hydrolase 47)
- wwp-1 (E3 ubiquitin-protein ligase wwp-1)
- F35B3.3 (USP domain-containing protein)
- skr-5 (Skp1-related protein)
- H12I13.1 (Ubiquitin carboxyl-terminal hydrolase)
- T22F3.2 (USP domain-containing protein;Ubiquitin carboxyl-terminal hydrolase 36)
- pas-5 (Proteasome subunit alpha type-5)
- Y67D2.2 (Ubiquitin carboxyl-terminal hydrolase)
- skr-3 (Skp1-related protein)
- cul-5 (Cullin-5)
- usp-33 (Ubiquitin carboxyl-terminal hydrolase)
- F59E12.6 (ubiquitinyl hydrolase 1)
- ubh-4 (Ubiquitin carboxyl-terminal hydrolase ubh-4)
- usp-4 (Ubiquitin carboxyl-terminal hydrolase)
- skr-10 (Skp1-related protein)
- cul-6 (Cullin-6)
- skr-2 (Skp1-related protein)
- pas-3 (Proteasome subunit alpha type-4)
- usp-5 (Ubiquitin carboxyl-terminal hydrolase)
- ubh-1 (Ubiquitin carboxyl-terminal hydrolase)
- cul-4 (Cullin-4)
- hecd-1 (E3 ubiquitin-protein ligase;E3 ubiquitin-protein ligase hecd-1)
- skr-19 (Skp1-related protein)
- skr-21 (SKP1 component POZ domain-containing protein)
- C34F6.9 (USP domain-containing protein)
- skr-18 (Skp1-related protein)
- pas-4 (Proteasome subunit alpha type-7)
- skr-15 (Skp1-related protein)
- ubc-21 (Ubiquitin-conjugating enzyme E2 21)
- F07A11.4 (Ubiquitin carboxyl-terminal hydrolase;ubiquitinyl hydrolase 1)
- skr-16 (Skp1-related protein)
- cul-2 (Cullin-2)
- cul-3 (Cullin family profile domain-containing protein;Cullin neddylation domain-containing protein;Cullin-3)
- duo-3 (OTU domain-containing protein;ubiquitinyl hydrolase 1)
- npl-4.1 (Nuclear protein localization protein 4 homolog 1)
- pas-2 (Proteasome subunit alpha type-2)
- ufd-1 (Ubiquitin fusion degradation protein 1 homolog)
- duo-1 (ubiquitinyl hydrolase 1)
- pas-7 (Proteasome subunit alpha type-3)
- skr-14 (Skp1-related protein)
- skr-6 (Skp1_POZ domain-containing protein)
- usp-50 (ubiquitinyl hydrolase 1)
- T24B8.7 (UBA domain-containing protein)
- skr-7 (Skp1-related protein)
- skr-20 (Skp1-related protein)
- pas-6 (Proteasome subunit alpha type-1)
- C04E6.5 (ubiquitinyl hydrolase 1)
- ubh-3 (Ubiquitin carboxyl-terminal hydrolase)

Genes annotated directly: involved in, IEA; IBA (5):
- elc-1 (Elongin-C)
- elc-2 (Elongin-C)
- F54F7.10 (Elongin-C)
- ufd-2 (Ubiquitin conjugation factor E4 ufd-2)
- Y92H12A.2 (E3 ubiquitin-protein ligase;HECT-type E3 ubiquitin transferase)

Genes annotated directly: involved in, IBA (41):
ari-1.1, ari-1.2, ari-1.3, ari-1.4, ari-2, C01G6.4, C02B8.6, C17H11.6, C26B9.6, C55A6.1, din-1, eel-1, F49C12.9, F56D2.2, F56D2.5, glo-4, H05L14.2, hecw-1, herc-1, hrdl-1, ntl-4, oxi-1, plr-1, rbpl-1, rbx-1,
rbx-2, rpn-13, rpn-3, rpn-6.2, rpn-9, tag-314, tli-1, toe-4, uba-1, ubc-14, ubc-24, ubc-3, ubc-8, ubql-1, Y49F6B.9, Y53G8AR.5

Complexes and other annotated entities (2):
- lep-2-lep-5-lin-28 ubiquitin ligase complex: involved in, NAS PMID:30956008
- SCF-rpm-1 ubiquitin ligase complex: involved in, NAS PMID:15208641

Further genes annotated to more specific terms (112):
aip-1, apc-1, apc-10, apc-2, atx-3, bath-40, bath-41, bath-42, bath-44, C10G11.8, C14B1.3, C53A5.11, C53A5.9, CD4.11, cdc-26, cdc-48.1, cdc-48.2, cdt-2, csa-1, ddb-1, dre-1, ego-2, elb-1, emb-1, emb-27,
emb-30, F10G7.10, F37A4.5, F47D12.7, F56F11.4, fbxl-1, fbxl-3, fbxo-11.2, fem-1, fzr-1, fzy-1, gfi-3, gid-2, gid-7, gid-8, inso-1, ivns-1, kcmf-1, kel-1, kel-10, kel-20, kel-3, M18.6, maea-1, marc-6,
mat-1, mat-3, mel-26, nhl-1, otub-2, par-2, pbs-1, pbs-2, pbs-3, pbs-4, pbs-5, pbs-6, pbs-7, rad-23, rnf-145, rpn-1, rpn-11, rpn-12, rpn-2, rpn-7, rpn-8, rpt-2, rpt-3, rpt-4, rpt-5,
rpt-6, sam-4, sel-11, skpt-1, spe-26, spe-48, spop-1, spsb-1, spsb-2, stam-1, such-1, T01E8.1, trip-4, ubc-1, ubc-16, ubc-7, ubr-1, ubr-4, ubxn-2, ufd-3, usp-14, vhl-1, vps-22, vps-25, vps-28,
vps-36, vps-37, vps-4, wdr-23, Y48G1C.12, Y53G8AR.8, Y54E10A.11, Y57A10A.31, Y71F9AL.10, Y71H2AM.3, Y82E9BR.18, zyg-11

GO term: ubiquitin-dependent protein catabolic process
The chemical reactions and pathways resulting in the breakdown of a protein or peptide by hydrolysis of its peptide bonds, initiated by the covalent attachment of a ubiquitin group, or multiple ubiquitin groups, to the protein.
Identifier: GO:0006511
Synonyms: ubiquitin-dependent protein breakdown; ubiquitin-dependent protein catabolism; ubiquitin-dependent protein degradation; ubiquitin-dependent proteolysis
Parent terms: is a modification-dependent protein catabolic process
Child terms with annotated genes: proteasome-mediated ubiquitin-dependent protein catabolic process (145); ubiquitin-dependent protein catabolic process via the multivesicular body sorting pathway (10); protein deubiquitination involved in ubiquitin-dependent protein catabolic process (1)
